GO term: mRNA export from nucleus in response to heat stress
Species: Canis lupus familiaris
Database: Gene Ontology annotations
Description: The directed movement of mRNA from the nucleus to the cytoplasm during a heat stimulus, a temperature stimulus above the optimal temperature for the organism; in particular, a process that enables an organism withstand exposure to temperatures that would otherwise lethally impair poly(A)+ mRNA-nucleus export.
Identifier: GO:0031990
Synonyms: mRNA export from cell nucleus during heat stress
Parent terms: is a mRNA export from nucleus; is a cellular response to heat; is a response to nitrogen compound
Aspect: biological process
Evidence codes: IBA biological aspect of ancestor; IEA electronic annotation

Genes annotated directly (2):
- NUP160 (nucleoporin 160): involved in, IBA
- TPR (translocated promoter region, nuclear basket protein): involved in, IEA
